# CXXC4 (CXXC finger protein 4)

Organism: Homo sapiens
Source: ChEA3 tissue library, adipose
Content: genes co-expressed with the factor in samples of this tissue

Co-expressed genes (300):
GUCY2C, ANKRD20A17P, SPAAR, HCG27, SSUH2, CTD-2649C14.1, BMS1P3, PZP2P, RNASE4, ZNF337, KLRA1P, ULK4P1, SEC16B, ZFP92, RP11-295P9.13, XXBAC-BPG181B23.6, OBI1, WEE2, SMIM10L2A, CALCB, MEF2C, CHMP4A, OR7E13P, NOS2, GOLGA8M,
AC090958.5, UBE2L5, GABARAPL1, CIMIP6, RP11-141C7.2, KIAA0040, RP4-777O23.3, LRRC77P, SH3BP5, CYP4F60P, PAIP2, RP11-6L6.2, CAPN3, ZNF550, CTD-2104P17.1, AC010547.9, RP11-755J8.1, CELF6, PLGLB1, ZNF22, MRPL35P2, NUP210P3, AC007875.2, ABCB4, RP11-506K19.1,
COCH, RP11-551L14.8, ATP6AP1L, SSPN, HNRNPCP7, RAB28P5, BP-2171C21.2, AC129778.2, SPOPL, RP11-369J21.13, CASP8AP2, KIZ, AC068279.3, PCBP2, CTXND1, CREB1, ERMAP, MS4A15, NKAPP1, OR2C3, FAM187B2P, GJA5, ZNF137P, VXN, FAM238A,
RP11-248C1.3, ERLEC1P1, RP11-392E22.9, PPIEL, AGAP4, LRRC7, IFNAR2, RP11-403P17.5, RNASE7, PRSS51, MYO1H, OR8T1P, PFN1P8, PPP1R2, BBOF1, ACOT6, ANKRD18DP, RP11-213G2.1, SPDYE18, TMEM62, AGAP10P, CLSTN2, CLCA4, ZNF839, CYP4F25P,
IDS, SAPCD1, ACSM4, AC016582.2, C21orf91, RP13-33H18.1, MAL2, CD99P1, VPS11, CFAP47, RP11-119J18.1, LRRC37A6P, TRGV3, LRRC37BP1, AC009120.3, ST7, BP-2189O9.2, CTB-167G5.6, LILRA4, RFPL3S, MED4, UBXN8, ZNF596, CR848007.2, TMEM265,
TRIM31, RP11-848G14.2, SMAD1, ANKRD18A, CDK3, ASRGL1, DEFB109A, RP11-402G3.5, NBPF5P, RP11-392E22.5, DEFB109D, BTBD3, RP11-303G3.6, ZNF705EP, PTMAP4, RP11-382B18.5, TRGV4, RP11-815J4.6, HMGN2P15, CTD-2313N18.7, SNRK, ACMSD, RP11-508N22.9, SCAMP1, RP11-322E11.6,
PLGLB2, AC007272.3, RP11-113C12.4, MYOT, TRGV2, SIGLEC22P, ACSM5, CDH9, IFITM4P, NUDT3, FAM91A1, SLC71A3P, ZNF705A, SIGLEC17P, RP11-84A14.6, SUGT1P3, ABCB1, GFOD3P, ANOS2P, AC073464.7, XX-CR54.1, BRINP3, AGAP13P, ANKRD62P1, HCG22,
RP11-119D9.4, RPS9P1, PFN1P4, CEP164P1, YTHDF3, CTD-2285G11.1, RFPL2, RP11-403I13.4, LAP3, RP11-23J9.7, RP11-848P1.9, RP11-403I13.9, GRM5, ANTXRLP1, PARP4P3, SLC16A6P1, FAM25A, IFT70B, SPINK13, AC144568.4, SPINK7, RP11-106M3.2, CEACAM20, RP11-1223D19.2, UGT2B17,
CYP4A26P, FAM3D, NFATC3, INHCAP, RP11-402G3.3, RPL23AP1, RP11-586K12.13, AF011889.5, GLUD1P6, RP11-419C5.2, ACSM5P1, ARSLP1, SEPTIN14P19, DEFB109B, PPP1R2P1, AC007283.4, TRGV1, SLC39A12, AP003419.11, PGBD4P3, HLA-DQB2, C3orf85, RP11-574E24.3, RPS21P4, AF001550.9,
KRTAP5-2, CTC-295J13.3, CYP4A27P, HSFY2, CCDC175, OR6F1, RP11-77K12.5, LGALS9DP, MGAM2, AC004381.8, ALPI, OGFRL1, RP11-672F9.1, RP11-343C2.7, ENPP7P2, RP11-157L3.6, AKTIP, AC000095.12, RP11-885B4.2, RP13-210D15.4, MRPL35P3, DPPA2P4, SERTAD4BP, CPLX3, CCDC196,
CHRM1, RP11-17M15.2, RP11-433C9.3, CLVS2, CALML3, SERPINA15P, RP13-512J5.1, RP11-193F5.4, FBXW10B, AP005242.1, TPTE2P5, GLUD1P2, SI, RP11-15B24.3, RP11-553K23.2, ZFP90, CTD-2666L21.1, SERTM2, OR52H2P, OR3A3, GPR79P, MEI4, CTD-2207L17.1, FAM90A26, RP11-474N8.9,
RP11-6B6.3, ZCCHC12, ENPP7P1, RP5-937E21.8, RP11-454P7.3, RPL7P42, ANKRD20A1, RP3-465N24.5, P2RY1, PIK3R6, MBL3P, RP13-228J13.10, COX7BP2, UBE2L2, RNASE3, KHDRBS2, RP11-605P22.1, RP11-404P21.9, NUS1P2, ZNF512, RP11-266K4.1, RNASE2, APOA4, NINJ2, SHISA6
